Organism: Homo sapiens
Source: Harmonizome dataset HPO Gene-Disease Associations
Set type: phenotype
Association: gene-phenotype associations by mapping disease genes to disease phenotypes
Measurement: association by data aggregation

Genes (211):
MIPOL1, ERF, MEF2C, RAD21, GPC4, SHH, RBBP8, FBLN1, DYNC2H1, FANCG, PORCN, BCOR, TBX22, CTNND2, DLX5, DYNC2I2, CACNA1C, NBAS, PITX1, WNT5A, AKT1, FAT4, SHANK3, RIPK4, IRX5,
BCR, CLCF1, BMPR1B, EOGT, TMEM231, FREM2, MKKS, BBS2, BBS5, FANCM, FLNA, KCNJ8, SLURP1, BMP4, MAPK1, ESCO2, WNT7A, FANCE, IRF6, H19, GRIP1, CHRNG, SALL1, NIPBL, TBX15,
TP63, RAB23, RBM10, DDX11, WNT10B, NDN, PIEZO2, CUL4B, RB1, DHODH, ROR2, FANCA, CPLANE1, CEP290, NPHP1, CCDC22, PALB2, KCTD1, HDAC4, CCBE1, SNRPN, CHSY1, FIG4, LIG4, WDR35,
ARL6, FANCB, TCTN3, SALL4, CD96, GLI3, MMP1, CCNQ, GPC3, LMBR1, TFAP2B, FLNB, FANCD2, GJA1, PTCH1, FERMT1, TBX5, BTRC, SOST, GJB6, VPS13B, RAI1, PHGDH, TTC21B, BBS7,
FRAS1, RAD51C, NECTIN4, ARHGAP31, DLL3, LZTFL1, ERCC4, PIK3CA, SEM1, KIF7, MKS1, NECTIN1, FANCF, FGD1, FANCL, SMAD4, LAMC2, DYNC2I1, WDR19, KCNJ2, FGF10, IFT27, BLM, IFT172, FGFR1,
EFNB1, IKBKG, FNBP4, NSD1, WASHC5, CDAN1, IFT80, BHLHA9, FGFR3, TRIM32, BBS12, DOCK6, MEGF8, SMC1A, HOXD13, BBS4, SDCCAG8, IFT43, RBM8A, SC5D, B3GLCT, GDF5, CDH3, HOXA11, MESP2,
FGFR2, SLC12A6, CDIN1, COL7A1, TTC8, SLX4, HES7, LMNA, KIFBP, NSUN2, WDPCP, EZH2, PTDSS1, FBXW4, CRKL, TWIST1, SIX6, ABCC9, BBS10, MYH8, PDE6D, MED12, PTEN, BRIP1, SMOC1,
GNE, BBIP1, HDAC8, LAMB3, FANCI, FANCC, BMP2, IFT122, MYCN, LAMA3, DCHS1, SMC3, FLII, ORC1, PAX3, ANKRD11, OFD1, ASXL1, NOG, BBS9, CILK1, IL11RA, LRP4, SF3B4, TGFBR2,
BRCA2, NAA10, NOTCH1, SEMA5A, ZSWIM6, IFT140, RBPJ, LFNG, DHCR7, CREBBP, BBS1

Gene list: syndactyly
A synostosis that results_in the fusion of two or more digits. (Human Disease Ontology, DOID_11193)
Link: http://compbio.charite.de/hpoweb/showterm?id=HP:0001159
